PMC4872111 F6
Homo sapiens, Enrichr library PFOCR Pathways 2023

Study: PMC4872111
Set type: genes read from a pathway figure of a published paper
Resource: https://pfocr.wikipathways.org/

Genes (25):
CDK6, MAPK14, CDKN1A, PAK1, PAK2, DAXX, CDC42, CDK2, MAP2K6, ATF2, CDKN1B, MAP2K3, SMAD4, MAX, GRB2, ELK1, CCNE1, KRAS, CDK4, E2F1, CCND1, CHUK, CDKN2B, PAK3, RAF1
